Organism: Homo sapiens
Source: miEAA, miRPathDB GO Biological process mature

microRNAs (3):
- hsa-miR-27a-3p
- hsa-miR-493-3p
- hsa-miR-5681b

microRNA set: positive regulation of actin nucleation
